Macaca mulatta: curated Gene Ontology annotations (part 6 of 8)
Source: UniProt-GOA
Evidence codes: EXP inferred from experiment; IDA direct assay; IEP expression pattern; IMP mutant phenotype; IPI physical interaction; ISS sequence or structural similarity; NAS non-traceable author statement; TAS traceable author statement

positive regulation of glomerular filtration (biological process, GO:0003104)
- GAS6: involved in, ISS

positive regulation of glycogen (starch) synthase activity (biological process, GO:2000467)
- APM1: involved in, ISS

positive regulation of granulocyte colony-stimulating factor production (biological process, GO:0071657)
- CD34: involved in, ISS

positive regulation of growth (biological process, GO:0045927)
- PPM1F: involved in, ISS

positive regulation of growth hormone receptor signaling pathway (biological process, GO:0060399)
- MBD5: involved in, ISS

positive regulation of heart contraction (biological process, GO:0045823)
- TGFB2: involved in, ISS

positive regulation of hepatocyte proliferation (biological process, GO:2000347)
- HPN: involved in, ISS

positive regulation of hyaluranon cable assembly (biological process, GO:1900106)
- HYAL1: involved in, ISS

positive regulation of inflammatory response (biological process, GO:0050729)
- IL13 (Interleukin-13): involved in, ISS
- Q8HXZ1: involved in, ISS
- NLRP3: involved in, ISS
- HYAL2: involved in, ISS
- CCL3: involved in, ISS
- PDE2A3: involved in, ISS

positive regulation of innate immune response (biological process, GO:0045089)
- PLSCR1: involved in, ISS

positive regulation of inositol trisphosphate biosynthetic process (biological process, GO:0032962)
- GPER1: involved in, ISS

positive regulation of insulin secretion (biological process, GO:0032024)
- GPER1: involved in, ISS

positive regulation of insulin secretion involved in cellular response to glucose stimulus (biological process, GO:0035774)
- drb1: involved in, ISS

positive regulation of integrin biosynthetic process (biological process, GO:0045726)
- TGFB2: acts upstream of, ISS

positive regulation of interferon-alpha production (biological process, GO:0032727)
- Q3BBY1 (Toll-like receptor 3): involved in, ISS

positive regulation of interferon-beta production (biological process, GO:0032728)
- Q3BBY1: involved in, ISS

positive regulation of interleukin-1 beta production (biological process, GO:0032731)
- NLRP3: involved in, ISS
- MYD88: involved in, ISS
- CCL3: involved in, ISS

positive regulation of interleukin-10 production (biological process, GO:0032733)
- CD40LG: involved in, ISS

positive regulation of interleukin-12 production (biological process, GO:0032735)
- LEP: involved in, ISS

positive regulation of interleukin-17 production (biological process, GO:0032740)
- TGFB1: involved in, ISS

positive regulation of interleukin-2 production (biological process, GO:0032743)
- Q9BDM6: involved in, ISS

positive regulation of interleukin-4 production (biological process, GO:0032753)
- NLRP3: involved in, ISS
- CD40LG: involved in, ISS

positive regulation of interleukin-6 production (biological process, GO:0032755)
- NOS2: involved in, ISS
- LEP: involved in, ISS
- HYAL2: involved in, ISS

positive regulation of interleukin-8 production (biological process, GO:0032757)
- CHI3L1: involved in, ISS
- NOS2: involved in, ISS
- LEP: involved in, ISS
- APM1: involved in, ISS
- HYAL2: involved in, ISS
- APOA2: involved in, ISS

positive regulation of intracellular transport (biological process, GO:0032388)
- MLC1: involved in, ISS

positive regulation of intrinsic apoptotic signaling pathway (biological process, GO:2001244)
- BAX: involved in, ISS
- NKX3-1: involved in, ISS
- TP53: involved in, ISS

positive regulation of isotype switching to IgA isotypes (biological process, GO:0048298)
- TGFB1: involved in, ISS

positive regulation of keratinocyte differentiation (biological process, GO:0045618)
- MED1: involved in, ISS

positive regulation of kidney development (biological process, GO:0090184)
- SOX9: involved in, ISS

positive regulation of kinase activity (biological process, GO:0033674)
- DSTYK: involved in, ISS

positive regulation of lamellipodium assembly (biological process, GO:0010592)
- MSTN: involved in, ISS

positive regulation of lipid catabolic process (biological process, GO:0050996)
- ADRB3: involved in, ISS

positive regulation of lipophagy (biological process, GO:1904504)
- ADRB2: involved in, ISS

positive regulation of macroautophagy (biological process, GO:0016239)
- IL4 (Interleukin-4): involved in, ISS

positive regulation of macrophage chemotaxis (biological process, GO:0010759)
- MSTN: involved in, ISS

positive regulation of male gonad development (biological process, GO:2000020)
- SOX9: involved in, ISS

positive regulation of mesenchymal cell proliferation (biological process, GO:0002053)
- SOX9: involved in, ISS

positive regulation of mesenchymal stem cell differentiation (biological process, GO:2000741)
- SOX9: involved in, ISS

positive regulation of mitochondrial depolarization (biological process, GO:0051901)
- MLLT11: involved in, ISS

positive regulation of mitotic cell cycle (biological process, GO:0045931)
- NKX3-1: involved in, ISS

positive regulation of mitotic nuclear division (biological process, GO:0045840)
- Q9BDM6: involved in, ISS

positive regulation of monocyte chemotactic protein-1 production (biological process, GO:0071639)
- APM1: involved in, ISS

positive regulation of monocyte chemotaxis (biological process, GO:0090026)
- AIF1: involved in, ISS
- CCR1: involved in, ISS
- CCR2: involved in, ISS

positive regulation of myeloid cell apoptotic process (biological process, GO:0033034)
- APM1: involved in, ISS

positive regulation of natural killer cell chemotaxis (biological process, GO:2000503)
- CCL3: involved in, ISS

positive regulation of natural killer cell degranulation (biological process, GO:0043323)
- KLRC2: involved in, ISS

positive regulation of natural killer cell differentiation (biological process, GO:0032825)
- GAS6: involved in, ISS

positive regulation of natural killer cell mediated cytotoxicity (biological process, GO:0045954)
- KLRK1: involved in, ISS
- KLRC2: involved in, ISS

positive regulation of neurogenesis (biological process, GO:0050769)
- GPER1: involved in, ISS
- KHDC3L: involved in, ISS
- OPRM1: involved in, ISS

positive regulation of neuron apoptotic process (biological process, GO:0043525)
- TFAP2B: involved in, ISS
- BAX: involved in, ISS
- TGFB2: involved in, ISS
- CCL3: involved in, ISS

positive regulation of neuron projection development (biological process, GO:0010976)
- DPYSL3: involved in, ISS

positive regulation of neurotransmitter secretion (biological process, GO:0001956)
- GPER1: involved in, IDA PMID:19131510
- BGLAP: involved in, ISS

positive regulation of neutrophil migration (biological process, GO:1902624)
- MRGPRX2: involved in, ISS

positive regulation of nitric oxide biosynthetic process (biological process, GO:0045429)
- ESR1: involved in, ISS

positive regulation of nitric-oxide synthase activity (biological process, GO:0051000)
- ESR1: involved in, ISS

positive regulation of odontogenesis (biological process, GO:0042482)
- MSX1: involved in, ISS
- CD34: involved in, ISS

positive regulation of osteoblast differentiation (biological process, GO:0045669)
- OXTR: involved in, ISS

positive regulation of p38MAPK cascade (biological process, GO:1900745)
- LEP: involved in, ISS

positive regulation of peptidyl-tyrosine phosphorylation (biological process, GO:0050731)
- IL15: involved in, ISS
- B7 (T-lymphocyte activation antigen CD80): involved in, ISS

positive regulation of peroxisome proliferator activated receptor signaling pathway (biological process, GO:0035360)
- PTGIS: involved in, ISS

positive regulation of phagocytosis (biological process, GO:0050766)
- IL15: involved in, ISS
- APOA2: involved in, ISS
- GAS6: involved in, ISS
- APOA1: involved in, ISS

positive regulation of phosphatidylinositol 3-kinase/protein kinase B signal transduction (biological process, GO:0051897)
- CHI3L1: involved in, ISS
- F2RL1: involved in, ISS
- TGFB2: involved in, ISS
- GPER1: involved in, ISS
- LEP: involved in, ISS
- TYRO3: involved in, ISS
- NKX3-1: involved in, ISS
- F2R: involved in, ISS
- AKR1C1: involved in, ISS (happens during cellular response to prostaglandin D stimulus)
- GAS6: involved in, ISS

positive regulation of phospholipid efflux (biological process, GO:1902995)
- APOA1: involved in, ISS

positive regulation of plasminogen activation (biological process, GO:0010756)
- CLEC3B: involved in, ISS
- HPN: involved in, ISS

positive regulation of presynaptic membrane organization (biological process, GO:1901631)
- LRP4: involved in, ISS

positive regulation of protein export from nucleus (biological process, GO:0046827)
- GAS6: involved in, ISS

positive regulation of protein import into nucleus (biological process, GO:0042307)
- TGFB1: involved in, ISS

positive regulation of protein kinase activity (biological process, GO:0045860)
- GAS6: involved in, ISS (has input UniProtKB:P30530)

positive regulation of protein localization to early endosome (biological process, GO:1902966)
- EGFR: involved in, ISS

positive regulation of protein metabolic process (biological process, GO:0051247)
- TGFB1: involved in, ISS

positive regulation of protein phosphorylation (biological process, GO:0001934)
- GPER1: involved in, ISS
- PPIA: involved in, ISS
- GAS6: involved in, ISS
- EGFR: involved in, ISS

positive regulation of protein processing (biological process, GO:0010954)
- TNP2: involved in, ISS

positive regulation of protein processing in phagocytic vesicle (biological process, GO:1903923)
- MYH9: involved in, ISS (has input collagen type I trimer)
- GSN: involved in, ISS (has input collagen type I trimer)

positive regulation of protein secretion (biological process, GO:0050714)
- TGFB2: involved in, ISS
- ANG: involved in, ISS

positive regulation of protein serine/threonine kinase activity (biological process, GO:0071902)
- HMGA2: involved in, ISS (has input DNA-dependent protein kinase complex; part of regulation of double-strand break repair via nonhomologous end joining)

positive regulation of protein-containing complex assembly (biological process, GO:0031334)
- TGFB1: involved in, ISS
- BAX: involved in, ISS

positive regulation of pseudopodium assembly (biological process, GO:0031274)
- F2RL1: involved in, ISS

positive regulation of reactive oxygen species metabolic process (biological process, GO:2000379)
- AKR1C1: involved in, ISS

positive regulation of receptor internalization (biological process, GO:0002092)
- MAGI2: involved in, ISS
- AHI1: involved in, ISS

positive regulation of receptor signaling pathway via JAK-STAT (biological process, GO:0046427)
- LEP: involved in, ISS

positive regulation of receptor signaling pathway via STAT (biological process, GO:1904894)
- IL6: involved in, ISS

positive regulation of release of cytochrome c from mitochondria (biological process, GO:0090200)
- BAX: involved in, ISS
- GPER1: involved in, ISS
- MLLT11: involved in, ISS

positive regulation of release of sequestered calcium ion into cytosol (biological process, GO:0051281)
- APLNR: involved in, ISS
- GPER1: involved in, ISS
- THY1: involved in, ISS
- CXCL10: involved in, ISS
- NPSR1: involved in, ISS

positive regulation of renal albumin absorption (biological process, GO:2000534)
- APM1: involved in, ISS

positive regulation of renin secretion into blood stream (biological process, GO:1900135)
- F2RL1: involved in, ISS

positive regulation of signal transduction (biological process, GO:0009967)
- APM1: involved in, ISS

positive regulation of smooth muscle cell chemotaxis (biological process, GO:0071673)
- AIF1: involved in, ISS

positive regulation of smooth muscle cell proliferation (biological process, GO:0048661)
- SULF1: involved in, ISS
- AIF1: involved in, ISS

positive regulation of smooth muscle contraction (biological process, GO:0045987)
- F2R: involved in, ISS

positive regulation of stem cell proliferation (biological process, GO:2000648)
- HMGA2: involved in, ISS

positive regulation of steroid biosynthetic process (biological process, GO:0010893)
- CGA: involved in, ISS

positive regulation of stress fiber assembly (biological process, GO:0051496)
- ARHGEF15: involved in, ISS

positive regulation of stress-activated MAPK cascade (biological process, GO:0032874)
- TGFB2: involved in, ISS

positive regulation of superoxide anion generation (biological process, GO:0032930)
- TGFB1: involved in, ISS

positive regulation of synapse assembly (biological process, GO:0051965)
- CUX2: involved in, ISS (occurs in cortical layer II; occurs in cortical layer III)
- IL1RAP (Interleukin-1 receptor accessory protein): involved in, ISS

positive regulation of synaptic transmission, glutamatergic (biological process, GO:0051968)
- CCL2: involved in, ISS
- CCR2: involved in, ISS

positive regulation of termination of RNA polymerase II transcription, poly(A)-coupled (biological process, GO:2000806)
- PPP1R10: involved in, ISS

positive regulation of thymocyte migration (biological process, GO:2000412)
- CCR2: involved in, ISS

positive regulation of thyroid hormone generation (biological process, GO:2000611)
- HPN: involved in, ISS

positive regulation of timing of catagen (biological process, GO:0051795)
- TGFB2: involved in, ISS

positive regulation of transcription by RNA polymerase II (biological process, GO:0045944)
- TFAP2B: involved in, ISS
- TGFB1: involved in, ISS
- TFE3: involved in, ISS
- IL10: involved in, ISS
- POU1F1: involved in, ISS
- PPARGC1A: involved in, ISS
- IRF2BPL: involved in, ISS PMID:17627301
- AHI1: involved in, ISS
- PPARG: involved in, ISS
- MITF (BHLH domain-containing protein): involved in, ISS
- PLSCR1: involved in, ISS
- MED1: involved in, ISS
- GPER1: involved in, ISS
- NLRP3: involved in, ISS
- SOX9: involved in, ISS
- PELP1: involved in, ISS
- AR: involved in, ISS
- NKX3-1: involved in, ISS
- HMGA2: involved in, ISS
- MYC: involved in, ISS
- EGFR: involved in, ISS
- TP53: involved in, ISS
- TBL1Y: involved in, ISS

positive regulation of transcription elongation by RNA polymerase II (biological process, GO:0032968)
- PPP1R10: involved in, ISS

positive regulation of transcription initiation by RNA polymerase II (biological process, GO:0060261)
- MED1: involved in, ISS

positive regulation of transforming growth factor beta receptor signaling pathway (biological process, GO:0030511)
- FLCN: involved in, ISS

positive regulation of tumor necrosis factor production (biological process, GO:0032760)
- LEP: involved in, ISS
- CCL3: involved in, ISS

positive regulation of type 2 immune response (biological process, GO:0002830)
- NLRP3: involved in, ISS

positive regulation of type II interferon production (biological process, GO:0032729)
- F2RL1: involved in, ISS
- LILRB1: involved in, ISS
- FADD: involved in, ISS
- Q3BBY1: involved in, ISS
- IL1B: involved in, ISS

positive regulation of urine volume (biological process, GO:0035810)
- HAS2: involved in, ISS
- HYAL2: involved in, ISS

positive regulation of uterine smooth muscle contraction (biological process, GO:0070474)
- OXTR: involved in, ISS

positive regulation of vascular endothelial growth factor signaling pathway (biological process, GO:1900748)
- ADGRG1: involved in, ISS

positive regulation of vascular permeability (biological process, GO:0043117)
- PDE2A3: involved in, ISS

positive regulation of vasculogenesis (biological process, GO:2001214)
- CD34: involved in, ISS

positive regulation of vasoconstriction (biological process, GO:0045907)
- F2R: involved in, ISS

postsynaptic membrane assembly (biological process, GO:0097104)
- LRP4: involved in, ISS

potassium ion transmembrane transport (biological process, GO:0071805)
- KCNK2: involved in, ISS
- HPN: involved in, ISS

potassium ion transport (biological process, GO:0006813)
- KCNS1: involved in, ISS
- KCNJ2: involved in, ISS

pressure natriuresis (biological process, GO:0003095)
- CYP4F11: involved in, ISS

presynaptic membrane assembly (biological process, GO:0097105)
- LRP4: involved in, ISS

primordial germ cell migration (biological process, GO:0008354)
- CXADR: involved in, ISS

progesterone metabolic process (biological process, GO:0042448)
- CYP17A1: involved in, ISS
- AKR1C1: involved in, ISS

prolactin secretion (biological process, GO:0070459)
- VIP: involved in, ISS

prostaglandin biosynthetic process (biological process, GO:0001516)
- PRXL2B: involved in, ISS PMID:18006499
- PTGDS: involved in, ISS
- PTGIS: involved in, ISS

prostaglandin metabolic process (biological process, GO:0006693)
- HPGD: involved in, ISS
- GSTP1: involved in, ISS

prostaglandin secretion (biological process, GO:0032310)
- NOS2: involved in, ISS
- LEP: involved in, ISS

protein K6-linked ubiquitination (biological process, GO:0085020)
- BRCA1: involved in, ISS

protein K63-linked ubiquitination (biological process, GO:0070534)
- TRIM5: involved in, ISS
- TRAF6: involved in, ISS

protein N-linked glycosylation (biological process, GO:0006487)
- TUSC3: involved in, ISS
- STT3B: involved in, ISS
- STT3A: involved in, ISS

protein autophosphorylation (biological process, GO:0046777)
- INSR: involved in, ISS
- MOS: involved in, ISS

protein autoubiquitination (biological process, GO:0051865)
- BRCA1: involved in, ISS

protein branched polyubiquitination (biological process, GO:0141198)
- TRAF6: involved in, ISS

protein demalonylation (biological process, GO:0036046)
- SIRT5: involved in, ISS

protein destabilization (biological process, GO:0031648)
- CTSH: involved in, ISS

protein desuccinylation (biological process, GO:0036048)
- SIRT5: involved in, ISS

protein folding (biological process, GO:0006457)
- PPIB: involved in, ISS
- CRTAP: involved in, ISS
- PDIA4 (Protein disulfide-isomerase A4): involved in, ISS

protein homooligomerization (biological process, GO:0051260)
- NLRP3: involved in, ISS

protein homotetramerization (biological process, GO:0051289)
- KCNJ2: involved in, ISS

protein localization to plasma membrane (biological process, GO:0072659)
- GAS6: involved in, ISS
- RAMP2: involved in, ISS

protein localization to site of double-strand break (biological process, GO:1990166)
- MDC1: involved in, ISS

protein oxidation (biological process, GO:0018158)
- APOA2: involved in, ISS

protein peptidyl-prolyl isomerization (biological process, GO:0000413)
- PPIA: involved in, ISS

protein phosphorylation (biological process, GO:0006468)
- GAS6: involved in, ISS

protein stabilization (biological process, GO:0050821)
- APOA2: involved in, ISS
- APOA1: involved in, ISS

protein storage (biological process, GO:0140089)
- KHDC3L: involved in, ISS

protein sumoylation (biological process, GO:0016925)
- LOC699185 (Small ubiquitin-related modifier): involved in, ISS
- SUMO1 (Small ubiquitin-related modifier): involved in, ISS

protein tetramerization (biological process, GO:0051262)
- drb1: involved in, ISS

protein transport (biological process, GO:0015031)
- RAMP2: involved in, ISS

protein-containing complex assembly (biological process, GO:0065003)
- PML: involved in, ISS
- SOX9: involved in, ISS

proteoglycan biosynthetic process (biological process, GO:0030166)
- BMPR2: involved in, ISS
- BMPR1B: involved in, ISS

proteolysis (biological process, GO:0006508)
- MME: involved in, ISS
- HPN: involved in, ISS
- CTSH: involved in, ISS
- TBL1Y: involved in, ISS

purine nucleotide biosynthetic process (biological process, GO:0006164)
- OAS1: involved in, ISS

putamen development (biological process, GO:0021758)
- FOXP2: involved in, ISS

rRNA metabolic process (biological process, GO:0016072)
- MYC: acts upstream of, ISS

rRNA transcription (biological process, GO:0009303)
- ANG: involved in, ISS

reactive oxygen species metabolic process (biological process, GO:0072593)
- SOD1: involved in, ISS
- PLA2R1: involved in, ISS

receptor catabolic process (biological process, GO:0032801)
- TGFB1: involved in, ISS

receptor clustering (biological process, GO:0043113)
- MAGI2: involved in, ISS

receptor internalization (biological process, GO:0031623)
- RAMP2: involved in, ISS

receptor-mediated endocytosis (biological process, GO:0006898)
- PLA2R1: involved in, ISS

receptor-mediated virion attachment to host cell (biological process, GO:0046813)
- GAS6: involved in, ISS in interaction with taxon 10245

regulation of BMP signaling pathway (biological process, GO:0030510)
- TFAP2B: involved in, ISS
- SFRP4: involved in, ISS

regulation of CD8-positive, alpha-beta cytotoxic T cell extravasation (biological process, GO:2000452)
- RIPK3: involved in, ISS

regulation of DNA-templated transcription (biological process, GO:0006355)
- PPARG: involved in, ISS
- HMGA2: involved in, ISS
- MYC: involved in, ISS

regulation of Fc receptor mediated stimulatory signaling pathway (biological process, GO:0060368)
- PLSCR1: involved in, ISS

regulation of NMDA receptor activity (biological process, GO:2000310)
- OPRM1: involved in, ISS

regulation of RNA biosynthetic process (biological process, GO:2001141)
- MED1: involved in, ISS

regulation of Rho protein signal transduction (biological process, GO:0035023)
- PKP4: involved in, ISS

regulation of T cell cytokine production (biological process, GO:0002724)
- CCR2: involved in, ISS

regulation of T cell differentiation (biological process, GO:0045580)
- CCR2: involved in, ISS

regulation of T cell mediated cytotoxicity (biological process, GO:0001914)
- RIPK3: involved in, ISS

regulation of TOR signaling (biological process, GO:0032006)
- FLCN: involved in, ISS

regulation of activated T cell proliferation (biological process, GO:0046006)
- RIPK3: involved in, ISS

regulation of activation-induced cell death of T cells (biological process, GO:0070235)
- RIPK3: involved in, ISS

regulation of adaptive immune response (biological process, GO:0002819)
- RIPK3: involved in, ISS

regulation of angiogenesis (biological process, GO:0045765)
- LEP: involved in, ISS

regulation of apoptotic process (biological process, GO:0042981)
- SOX9: involved in, ISS

regulation of apoptotic signaling pathway (biological process, GO:2001233)
- PPIA: involved in, ISS

regulation of behavior (biological process, GO:0050795)
- AHI1: involved in, ISS
- CCL3: involved in, ISS

regulation of blood pressure (biological process, GO:0008217)
- SOD1: involved in, ISS
- RAMP2: involved in, ISS

regulation of bone remodeling (biological process, GO:0046850)
- LEPR: involved in, ISS
- LEP: involved in, ISS

regulation of brood size (biological process, GO:0060378)
- TEKT3: acts upstream of positive effect, ISS

regulation of brown fat cell differentiation (biological process, GO:0090335)
- LEP: involved in, ISS

regulation of cartilage development (biological process, GO:0061035)
- SOX9: involved in, ISS

regulation of cell adhesion (biological process, GO:0030155)
- CXCL8: involved in, ISS

regulation of cell cycle (biological process, GO:0051726)
- GPER1: involved in, ISS
- LEP: involved in, ISS

regulation of cell cycle process (biological process, GO:0010564)
- SOX9: involved in, ISS
- HMGA2: involved in, ISS

regulation of cell differentiation (biological process, GO:0045595)
- TFAP2B: involved in, ISS

regulation of cell migration (biological process, GO:0030334)
- RCC2: involved in, ISS

regulation of cell population proliferation (biological process, GO:0042127)
- TGFB2: involved in, ISS
- SOX9: involved in, ISS
- CXCL10: involved in, ISS

regulation of cell proliferation involved in tissue homeostasis (biological process, GO:0060784)
- SOX9: involved in, ISS

regulation of cell shape (biological process, GO:0008360)
- HPN: involved in, ISS
- CCL3: involved in, ISS

regulation of circadian rhythm (biological process, GO:0042752)
- PPARG: involved in, ISS

regulation of circadian sleep/wake cycle, sleep (biological process, GO:0045187)
- ADRB1: involved in, ISS

regulation of corticosterone secretion (biological process, GO:2000852)
- CRHR1: involved in, ISS

regulation of cytokine production involved in inflammatory response (biological process, GO:1900015)
- NOS2: involved in, ISS
- LEP: involved in, ISS

regulation of cytosolic calcium ion concentration (biological process, GO:0051480)
- GPER1: involved in, IDA PMID:19131510

regulation of delayed rectifier potassium channel activity (biological process, GO:1902259)
- VAMP2: involved in, ISS

regulation of endothelial cell proliferation (biological process, GO:0001936)
- LEP: involved in, ISS

regulation of epithelial to mesenchymal transition (biological process, GO:0010717)
- TGFBR1: involved in, ISS

regulation of feeding behavior (biological process, GO:0060259)
- LEPR: involved in, ISS
- MCHR1: involved in, ISS

regulation of gene expression (biological process, GO:0010468)
- TGFBR1: involved in, ISS

regulation of glucagon secretion (biological process, GO:0070092)
- IL6: involved in, ISS

regulation of gluconeogenesis (biological process, GO:0006111)
- FBP1: involved in, ISS

regulation of glucose metabolic process (biological process, GO:0010906)
- APM1: involved in, ISS

regulation of inflammatory response (biological process, GO:0050727)
- CCR2: involved in, ISS

regulation of insulin secretion (biological process, GO:0050796)
- TFAP2B: involved in, ISS
- CCL5: involved in, ISS
- IL6: involved in, ISS

regulation of integrin-mediated signaling pathway (biological process, GO:2001044)
- TIMP1: involved in, ISS

regulation of interleukin-1 beta production (biological process, GO:0032651)
- F2R: involved in, ISS

regulation of interleukin-10 production (biological process, GO:0032653)
- drb1: involved in, ISS

regulation of interleukin-4 production (biological process, GO:0032673)
- drb1: involved in, ISS

regulation of ketone biosynthetic process (biological process, GO:0010566)
- SIRT5: involved in, ISS

regulation of lipopolysaccharide-mediated signaling pathway (biological process, GO:0031664)
- TRIM5: involved in, ISS

regulation of mast cell activation (biological process, GO:0033003)
- PLSCR1: involved in, ISS

regulation of mitochondrial membrane potential (biological process, GO:0051881)
- BAX: involved in, ISS
- SOD1: involved in, ISS

regulation of mitotic cell cycle (biological process, GO:0007346)
- TTC28: acts upstream of or within, IDA PMID:23036704

regulation of multicellular organism growth (biological process, GO:0040014)
- MBD5: involved in, ISS
- SOD1: involved in, ISS

regulation of natural killer cell activation (biological process, GO:0032814)
- LEP: involved in, ISS

regulation of natural killer cell mediated cytotoxicity (biological process, GO:0042269)
- LEP: involved in, ISS

regulation of natural killer cell proliferation (biological process, GO:0032817)
- LEP: involved in, ISS

regulation of neurogenesis (biological process, GO:0050767)
- HMGB2: involved in, ISS

regulation of neuron apoptotic process (biological process, GO:0043523)
- PCSK9: involved in, ISS

regulation of neurotransmitter receptor activity (biological process, GO:0099601)
- LYNX1: involved in, ISS
- SLURP2: involved in, ISS

regulation of nitric-oxide synthase activity (biological process, GO:0050999)
- LEP: involved in, ISS

regulation of odontogenesis (biological process, GO:0042481)
- MSX1: involved in, ISS

regulation of platelet activation (biological process, GO:0010543)
- FUNDC2: involved in, ISS

regulation of potassium ion transmembrane transport (biological process, GO:1901379)
- KCNS1: involved in, ISS

regulation of pro-B cell differentiation (biological process, GO:2000973)
- FLCN: involved in, ISS
- FNIP1: involved in, ISS

regulation of protein localization (biological process, GO:0032880)
- TRIM5: involved in, IMP (has input UniProtKB:F6QIW8) PMID:25127057

regulation of protein localization to plasma membrane (biological process, GO:1903076)
- AR: acts upstream of, ISS

regulation of retinoic acid receptor signaling pathway (biological process, GO:0048385)
- AKR1C1: involved in, ISS

regulation of ribonuclease activity (biological process, GO:0060700)
- OAS1: involved in, ISS

regulation of sensory perception of pain (biological process, GO:0051930)
- CCL3: involved in, ISS

regulation of signaling receptor activity (biological process, GO:0010469)
- CGA: involved in, ISS

regulation of single stranded viral RNA replication via double stranded DNA intermediate (biological process, GO:0045091)
- CXCL8: involved in, ISS

regulation of somatic stem cell population maintenance (biological process, GO:1904672)
- MYC: involved in, ISS

regulation of stem cell population maintenance (biological process, GO:2000036)
- HMGA2: involved in, ISS

regulation of stem cell proliferation (biological process, GO:0072091)
- HMGB2: involved in, ISS

regulation of synapse pruning (biological process, GO:1905806)
- ADGRG1: involved in, ISS

regulation of synaptic plasticity (biological process, GO:0048167)
- DRD1: involved in, ISS
- OXTR: involved in, ISS

regulation of systemic arterial blood pressure by renin-angiotensin (biological process, GO:0003081)
- ENPEP: involved in, ISS

regulation of telomere maintenance (biological process, GO:0032204)
- MYC: involved in, ISS

regulation of testosterone biosynthetic process (biological process, GO:2000224)
- AKR1C1: involved in, ISS
- BGLAP: involved in, ISS
